microRNA set: GO0021516 dorsal spinal cord development
Species: Mus musculus
Database: miEAA, miRWalk GO mature

microRNAs (8):
- mmu-miR-17-5p
- mmu-miR-124-3p
- mmu-miR-340-5p
- mmu-miR-196a-5p
- mmu-miR-132-3p
- mmu-miR-7b-5p
- mmu-miR-223-3p
- mmu-miR-297a-5p
